# L-methionine (R)-S-oxide reductase activity

Organism: Saccharomyces cerevisiae S288C
Source: Gene Ontology annotations
Aspect: molecular function
Evidence codes: IBA biological aspect of ancestor; IDA direct assay; IEA electronic annotation

Catalysis of the reaction: [thioredoxin]-disulfide + L-methionine + H2O = L-methionine (R)-S-oxide + [thioredoxin]-dithiol.

Genes annotated directly (1):
- YKL069W (L-methionine (R)-S-oxide reductase): enables, IDA PMID:19049972; IEA; IBA

Identifier: GO:0033745
Parent terms: is a oxidoreductase activity, acting on a sulfur group of donors, disulfide as acceptor
